Relations of Homo sapiens WDR24 in curated interaction databases, through Pathway Commons

WDR24 interacts with AIPL1 (IntAct/BioGRID) [PMID 27173435]; APPBP2 (IntAct/BioGRID/HPRD) [PMID 16189514, 25416956]; CAPZB (BioGRID) [PMID 35271311]; CASTOR1 (IntAct/BioGRID) [PMID 26186194, 26972053, 28514442, 33961781]; CASTOR2 (IntAct/BioGRID) [PMID 26972053]; CCT2 (BioGRID) [PMID 33961781]; CCT7 (IntAct/BioGRID) [PMID 28514442, 33961781]; CEP43 (IntAct/BioGRID) [PMID 27173435]; CHM (IntAct) [PMID 19615732]; DEPDC5 (IntAct/BioGRID) [PMID 23723238, 28199306, 28199315]; FAF1 (BioGRID) [PMID 26389662]; FBXO7 (BioGRID) [PMID 27503909]; HERC2 (IntAct/BioGRID) [PMID 25476789, 29426014]; HNRNPD (IntAct/BioGRID) [PMID 26496610]; ITFG2 (BioGRID) [PMID 28199306]; KICS2 (BioGRID) [PMID 28199306]; KIF14 (BioGRID) [PMID 31586073]; KPTN (BioGRID) [PMID 28199306]; LAMP1 (IntAct/BioGRID) [PMID 28199306, 28199315]; MIOS (IntAct/DIP/BioGRID) [PMID 23723238, 25263562, 26449471, 26586190, 26972053, 27173435 and 2 more]; NPRL2 (IntAct/BioGRID) [PMID 23723238, 28199315]; NPRL3 (IntAct/BioGRID) [PMID 23723238, 25263562, 28199306, 28199315]; NUDCD1 (IntAct) [PMID 29021621]; PAEP (BioGRID) [PMID 33961781]; PDE5A (IntAct/BioGRID) [PMID 27173435].
WDR24 interacts with RAB7A (BioGRID) [PMID 34432599]; RAB9A (BioGRID) [PMID 34079125]; RAE1 (BioGRID) [PMID 19615732]; RBBP5 (BioGRID) [PMID 33961781]; RRAGB (BioGRID) [PMID 23723238]; RRAGC (BioGRID) [PMID 23723238]; SEC13 (IntAct/BioGRID) [PMID 23723238, 25263562, 26186194, 28199315, 28514442, 33961781 and 1 more]; SEH1L (IntAct/BioGRID) [PMID 23723238, 26496610, 26972053, 28199315]; SESN1 (IntAct/DIP/BioGRID) [PMID 25263562, 26449471]; SESN2 (IntAct/DIP/BioGRID) [PMID 25263562, 26449471, 26586190, 26972053, 28199315, 35114100]; SESN3 (IntAct/DIP/BioGRID) [PMID 25263562, 26449471]; SRPK2 (BioGRID) [PMID 26167880]; SZT2 (IntAct/BioGRID) [PMID 28199306, 28199315]; TOP3B (BioGRID) [PMID 35748872]; WDR59 (IntAct/BioGRID) [PMID 23723238, 25263562, 28199306, 28199315].
WDR24 is in a complex with DEPDC5 (CORUM) [PMID 23723238]; MIOS (IntAct/CORUM) [PMID 14681455, 23723238, 28199315]; NPRL2 (CORUM) [PMID 23723238, 28199315]; NPRL3 (CORUM) [PMID 23723238, 28199315]; SEC13 (IntAct/CORUM) [PMID 14681455, 23723238, 28199315]; SEH1L (IntAct/CORUM) [PMID 14681455, 23723238, 28199315]; SZT2 (CORUM) [PMID 28199315]; WDR59 (IntAct/CORUM) [PMID 14681455, 23723238, 28199315].